GO term: positive regulation of smooth muscle cell chemotaxis
Species: Sus scrofa
Database: Gene Ontology annotations
Description: Any process that activates or increases the frequency, rate, or extent of smooth muscle cell chemotaxis.
Identifier: GO:0071673
Synonyms: up regulation of smooth muscle cell chemotaxis; up-regulation of smooth muscle cell chemotaxis; upregulation of smooth muscle cell chemotaxis
Parent terms: is a positive regulation of smooth muscle cell migration; is a positive regulation of chemotaxis; is a regulation of smooth muscle cell chemotaxis
Regulates: positively regulates smooth muscle cell chemotaxis
Aspect: biological process
Evidence codes: IEA electronic annotation; IMP mutant phenotype; ISS sequence or structural similarity

Genes annotated directly (3):
- MDK (midkine): involved in, IEA
- AIF1 (allograft inflammatory factor 1): involved in, ISS
- GJA1 (gap junction protein alpha 1): involved in, IMP (occurs in smooth muscle cell of the coronary artery) PMID:18239136
